DRAP1 (DR1 associated protein 1)
Homo sapiens, ChEA3 tissue library, lymphatic

Content: genes co-expressed with the factor in samples of this tissue

Co-expressed genes (300):
HNRNPM, ERP29, UBXN1, SART1, SAP30BP, PDAP1, RAB11B, TSR3, GLYR1, ZNF428, TAF15, CBX3, PPM1G, NDUFAF2, MTATP6P1, ZMAT2, EIF5B, NSA2, CTB-50L17.10, TRIR, EIF3G, CFDP1, RP11-134F2.8, EIF4HP1, RPS10-NUDT3,
PHF5A, RPL22, TOP1MT, TMSB10, SSU72, RP11-305B6.1, PARK7, PSMD4, RBMX2, SUMO1, VPS72, IKBKGP1, CDK11B, YBX1, TTC1, C11orf58, REXO4, NOC2L, RP11-318A15.7, RPL12P16, RPL7P1, CTSZ, ANP32A, MEA1, EIF1P3,
RP1-241P17.4, NUDC, RPL39P5, NAGK, EIF2AK1, PPP1R7, CDC26, C22orf46P, ABCD1P4, HNRNPA1L3, RP11-461G12.2, RBM8B, CTD-2410N18.5, PES1, HNRNPA1P13, ZC3H15, LYAR, PFDN2, CHMP4B, NCBP2, GAR1, YKT6, RP4-613B23.5, C1orf35, RPL7P9,
RP11-710M11.1, CCDC191, SMARCE1, AC009963.5, SUMO2P7, CD2BP2, GNRHR2P1, AATF, CCDC12, SARNP, AHSA1, RP11-756G12.1, HNRNPA3P1, FTH1P2, PDCL3, SSB, HNRNPA1P28, RPL18AP3, EDF1, ARMCX6, RPL12P26, RRS1, GTF3C6, RPL27, SF3A2,
RP11-111F16.2, AC079776.4, RPL21P129, PPIH, RALY, MRPL20, CCDC112, RPL14P1, GNAI2, DDX54, TMEM151B, NPM1P42, RP11-570P14.1, CUEDC2, SMARCB1, NUDT1, HNRNPA1P67, NPM1P10, PPP1R18, RPL22P18, DYNLL2, RP11-471L13.3, PABPN1, NPM1P27, SSNA1,
RPL38, SET, PRPF19, EIF5A, RPL7P23, RBM42, RP3-347M6.1, SNRPC, CDC37, PRPF6, HMGN1P37, SLX9, CCDC137, AIP, BANF1, PCMTD1P7, FIZ1, RP11-51F16.8, HIRIP3, RP11-73M18.2, NPM1P24, ESF1, CETN3, HNRNPH2, RP11-134F2.7,
DNAJC8, PRKCSH, PPP1R14B, UBD, HNRNPA1P43, GTF2F1, FAM3C2P, CTNNBL1, CMC4, DHFR, HNRNPA0, ATP6V1F, EEF1A1P36, U2AF2, GADD45GIP1, NME1-NME2, NEIL2, HNRNPA3, RDH14, PHF23, SF3A3, PNRC2, SAP18, CCDC42, DAP3P2,
HNRNPA1P20, NSUN2, ENSA, RP11-64B16.2, ALYREF, NDUFAF8, ZNF804A, ZNF768, ILF2, RGS7, C11orf98, PPIAP22, SMN2, EIF3J, RP3-477M7.5, FUNDC2P2, RP11-181C21.4, KPNB1, C1QBP, AP000275.65, AKR1A1, CLLU1-AS1, AC092106.2, KARS1, MIS18A,
RP11-474G23.1, RP11-545M17.3, RP11-553P9.1, AC090498.1, SOX11, KHDRBS1, CTD-2315A10.1, PSME3IP1, RP11-356M20.2, SUMO2P3, USE1, ISY1, HDAC1, HNRNPA1P42, RPL7P37, TPRKB, HDGF, MORF4L1, TPT1P12, LTV1, MPND, TRMT112, RP11-536C10.1, H3-3A, FAM50A,
POLR3GL, UBQLN4, OR52B3P, RP1-89D4.1, RPLP0P6, SPCS2, XXBAC-BPG181M17.5, MS4A8, LSM14B, COTL1, LYSET, RP11-632K20.6, AC007318.5, BRMS1, NPM1, NEDD8, TRIM74, EBNA1BP2, RPS17, FABP5P1, TWNK, MRPS34, HNRNPA2B1, HNRNPUL2, HSPE1,
CCZ1, HNRNPA3P3, MYO1E, PFDN6, EFCAB14P1, HRAS, RP11-344P13.3, CALM3, ZNF511, TXNL1, MAGEF1, OR7E46P, IPO7P2, DTNBP1, MRPS9, ARHGDIA, PARL, RAB5C, TBCA, MAP2K2, SUMO2P4, ZNF787, GTF2E2, BABAM1, HNRNPR,
FTSJ3, SNX3, NDUFS5, RBM10, PPIG, RHEBP1, RPS3AP4, MRPL24, TMA7, STEEP1, NPM1P34, CLTA, RPL37, MRPL28, HNRNPA1, AC007563.4, PHF14, RPL13AP2, OSTC, UTP14A, RPL12P42, RPL17P33, PTMAP1, CACYBPP2, WDR46
